Organism: Homo sapiens
Source: ChEA3 tissue library, endocrine glands
Content: genes co-expressed with the factor in samples of this tissue

Co-expressed genes (300):
PHF3 MON2 TBL1XR1 RBM12B CCDC7 VPS13A RIF1 RANBP2 BIRC6 ACAP2 SHPRH EIF4B RP11-289A15.1 CPLANE1 ADAM10 RP1-179N16.3 RP11-162G10.1 DOCK5 SETX CLDN20 NCBP1 USP34 ZZZ3 N4BP2 ATP1B1P1
WAPL CDC27 TMPRSS11CP LCLAT1 DDX10P1 QSER1 FCF1P7 DMXL1 CEP295 PPP6R3 CEP192 INVS MYO9A AC006994.1 FER ALMS1 TASOR TASOR2 ZNF236 N4BP2L2 TFPI ZBTB20 LPGAT1 SMARCAD1 VPS13C
BLTP1 DCAF13P3 DICER1 CEP57 AL356053.1 YEATS2 SACK1B AC003989.4 LCOR VPS13B MLLT10 FAT4 SHLD2 DDHD1 DNAJC10 TPR PBRM1 FBXO15 NCOR1 PCM1 GPR135 TENM4 CDK13 NCOA2 ZDHHC21
MPDZ SPRED1 RYK CTD-2339M3.1 VPS13D ERCC6 SLC2A3P4 RP11-749H20.3 RP13-36G14.3 AHNAK NHLRC2 CYP51A1P3 DYNC1H1 RPSAP21 BTAF1 VPS8 DENND4C PIAS1 RELCH RP5-1041C10.3 POLI MTR RPL12P20 TRPS1 RP11-9J18.1
AC007000.10 CLIP4 BPTF RP11-420K10.1 UGGT2 FBXL4 OMG RAB11FIP1P1 AC023271.1 AC124312.1 AC069063.2 RP11-162A12.3 MAP3K4 ZNF507 DOCK1 DIS3 MIB1 RP11-677M14.6 PNPT1P1 MARCHF7 AHCTF1 PCNX4 CEP350 KIAA0825 PIKFYVE
FNDC3A HECTD1 TAS2R30 YBX1P3 UBR3 ZNF148 CEP170 SFT2D2 ZNF84 CTC-325H20.7 PPP2R5A PCDHGB9P RP11-532F6.2 MDN1 NFIB CAND1 NKTR BCLAF1 FASTKD2 ZNF518B ANKAR CHD9 GPR52 DCDC2B CFLAR
MKRN5P UNC5C AC019070.1 ARID1B HLA-DPB2 CAPN7 DDX18P5 MATR3 NF1 ZNF772 COPB1 APLF ROCK2 CHD7 ANKRD28 TAS2R43 RP11-668G10.2 NFXL1 RP11-647O20.1 RABGAP1L RP11-629O1.3 CHD6 MTAP MACF1 ZFYVE9
NBAS RP11-342L8.2 RP11-231N9.1 KDM4C WDFY3 AKAP11 ANKRD20A19P ADAM32 UTRN GFPT1 OTUD4P1 SMAD2 NBN ZNF721 WDR7 CCNL2P1 SF3B1 FAM204CP ANKRD36B TIGD1 TLN2 UBE2CP1 NOPCHAP1 RPL17P3 DNAH14
ZNF280D UBE3A TNKS ZNF782 TRIM2 TTC3 RP11-476C8.2 PDS5A SPTLC3 ATRX PTPN13 ZNF471 RP11-17E4.1 NSD1 HOMER2 CCSER2 LRBA SCAF11 CBX5 AKAP13 WDFY1 RP11-241F15.3 PRKD3 TMPRSS11D RP11-174F8.1
USP25 ARID2 PTPRJ ATE1 B4GALNT2 INO80D SMCHD1 OR7A19P SMAD4 TOGARAM1 GOLGB1 ATM ERVW-1 MYCBP2 OXNAD1 PIK3R4 HDAC1P2 TPP2 ZC3H14 SP1 ALG13 RP11-1264N5.1 ZNF91 ALPK1 SPIDR
DYNAP ATR ZNF37A REST SASH1 GOLGA3 AC003989.3 SZT2 HIPK3 ARL5A CTC-471F3.5 TIMM9P2 FCF1P5 ZXDC RP11-311B14.1 BRWD1 OFD1P17 SNRPGP18 CHCHD4P5 LIG3 RP11-453E17.4 PHIP COX5BP3 MAB21L2 KMT2C
PRDM10 PRR14L RP11-608O8.2 LNPEP AC008072.1 MAP3K1 TNRC6B SPCS3 STK33 EEA1 POTEC ZNF792 AP002962.1 SP3 HUWE1 RALGAPA1 COPA ELF2 DENND1B AC090945.1 RP11-680L20.1 RP11-124L9.2 PRSS48 SPICE1 EFR3A

Transcription factor: ZNF678 (zinc finger protein 678)
